Melatonin metabolism and effects
Homo sapiens, Harmonizome dataset WikiPathways Pathways 2024

Link: https://www.wikipathways.org/pathways/WP3298.html
Set type: pathway
Association: protein-pathway associations from curated pathways
Measurement: association by literature curation

Genes (37):
- AANAT (aralkylamine N-acetyltransferase)
- ACHE (acetylcholinesterase (Yt blood group))
- ADRB1 (adrenoceptor beta 1)
- APOE (apolipoprotein E)
- ASMT (acetylserotonin O-methyltransferase)
- BMAL1 (basic helix-loop-helix ARNT like 1)
- CALM1 (calmodulin 1)
- CAMK2A (calcium/calmodulin dependent protein kinase II alpha)
- CLOCK (clock circadian regulator)
- CRY1 (cryptochrome circadian regulator 1)
- CRY2 (cryptochrome circadian regulator 2)
- CSNK1D (casein kinase 1 delta)
- CSNK1E (casein kinase 1 epsilon)
- CYP1A1 (cytochrome P450 family 1 subfamily A member 1)
- CYP1A2 (cytochrome P450 family 1 subfamily A member 2)
- CYP1B1 (cytochrome P450 family 1 subfamily B member 1)
- CYP2C19 (cytochrome P450 family 2 subfamily C member 19)
- CYP2D6 (cytochrome P450 family 2 subfamily D member 6 (gene/pseudogene))
- ECE1 (endothelin converting enzyme 1)
- EDN1 (endothelin 1)
- FOXO1 (forkhead box O1)
- GSK3B (glycogen synthase kinase 3 beta)
- IFNAR2-IL10RB (IFNAR2-IL10RB readthrough)
- IRAK1 (interleukin 1 receptor associated kinase 1)
- LOC107987479 (cytochrome P450 2D6)
- MAOA (monoamine oxidase A)
- MAP2 (microtubule associated protein 2)
- MTNR1A (melatonin receptor 1A)
- MTNR1B (melatonin receptor 1B)
- NFKB1 (nuclear factor kappa B subunit 1)
- PER1 (period circadian regulator 1)
- PER2 (period circadian regulator 2)
- PER3 (period circadian regulator 3)
- PRKCA (protein kinase C alpha)
- SIRT1 (sirtuin 1)
- SULT1A1 (sulfotransferase family 1A member 1)
- TRAF6 (TNF receptor associated factor 6)
